# nuclear-transcribed mRNA poly(A) tail shortening

Organism: Homo sapiens
Source: Gene Ontology annotations
Aspect: biological process
Evidence codes: IBA biological aspect of ancestor; IDA direct assay; IEA electronic annotation; IMP mutant phenotype; NAS non-traceable author statement; TAS traceable author statement

Shortening of the poly(A) tail of a nuclear-transcribed mRNA from full length to an oligo(A) length.

Genes annotated directly (16):
- CNOT1 (CCR4-NOT transcription complex subunit 1): involved in, NAS PMID:31320642
- CNOT10 (CCR4-NOT transcription complex subunit 10): involved in, NAS PMID:31320642
- CNOT11 (CCR4-NOT transcription complex subunit 11): involved in, NAS PMID:31320642
- CNOT12 (CCR4-NOT transcription complex subunit 12): involved in, NAS PMID:31320642
- CNOT2 (CCR4-NOT transcription complex subunit 2): involved in, NAS PMID:31320642; IBA
- CNOT3 (CCR4-NOT transcription complex subunit 3): involved in, NAS PMID:31320642; IBA
- CNOT4 (CCR4-NOT transcription complex subunit 4): involved in, NAS PMID:31320642; IBA
- CNOT6 (CCR4-NOT transcription complex subunit 6): involved in, IMP PMID:20595389; NAS PMID:31320642; TAS; IBA
- CNOT6L (CCR4-NOT transcription complex subunit 6 like): involved in, NAS PMID:31320642; TAS; IBA
- CNOT7 (CCR4-NOT transcription complex subunit 7): involved in, IDA PMID:21336257; NAS PMID:31320642; IEA
- CNOT8 (CCR4-NOT transcription complex subunit 8): involved in, NAS PMID:31320642
- CNOT9 (CCR4-NOT transcription complex subunit 9): involved in, NAS PMID:31320642; IBA
- PAN2 (poly(A) specific ribonuclease subunit PAN2): involved in, IDA PMID:28559491; TAS; IEA; IBA
- PAN3 (poly(A) specific ribonuclease subunit PAN3): involved in, IDA PMID:28559491; IEA; IBA
- PNLDC1 (PARN like ribonuclease domain containing exonuclease 1): involved in, IDA PMID:27515512; IBA; IEA
- ZFP36 (ZFP36 zinc finger CCCH-type): involved in, IMP PMID:23644599; IBA

Genes annotated directly: involved in, IBA (7):
- NOCT (nocturnin)
- PARN (poly(A)-specific ribonuclease)
- PDE12 (phosphodiesterase 12)
- SAMD4A (sterile alpha motif domain containing 4A)
- SAMD4B (sterile alpha motif domain containing 4B)
- ZFP36L1 (ZFP36 like 1 zinc finger CCCH-type)
- ZFP36L2 (ZFP36 like 2 zinc finger CCCH-type)

Complexes and other annotated entities (5):
- CCR4-NOT mRNA deadenylase complex, CNOT6-CNOT8 variant: involved in, NAS PMID:31320642
- CCR4-NOT mRNA deadenylase complex, CNOT6L-CNOT7 variant: involved in, NAS PMID:31320642
- CCR4-NOT mRNA deadenylase complex, CNOT6-CNOT7 variant: involved in, NAS PMID:31320642
- CCR4-NOT mRNA deadenylase complex, CNOT6L-CNOT8 variant: involved in, NAS PMID:31320642
- PAN2-PAN3 mRNA deadenylation complex: involved in, IDA PMID:28559491

Identifier: GO:0000289
Parent terms: is a nuclear-transcribed mRNA catabolic process; part of nuclear-transcribed mRNA catabolic process, deadenylation-dependent decay
